Cocaine-Related Disorders
Homo sapiens, Comparative Toxicogenomics Database

Identifier: MESH:D019970

Marker or mechanism genes (111):
- CRHR1 (corticotropin releasing hormone receptor 1): PMID 19339610
- MIR148B (microRNA 148b): PMID 20643829
- SLC6A3 (solute carrier family 6 member 3): PMID 11320258, 11746736, 16537431, 19602552
- MIR665 (microRNA 665): PMID 20643829
- MIR337 (microRNA 337): PMID 20643829
- HTR1B (5-hydroxytryptamine receptor 1B): PMID 17509084, 9603521
- MIR212 (microRNA 212): PMID 20613834, 20711185
- GRIN1 (glutamate ionotropic receptor NMDA type subunit 1): PMID 16014726, 20149346
- GRIA1 (glutamate ionotropic receptor AMPA type subunit 1): PMID 14684464, 15764012, 16495937, 18430032, 18486119
- CHRM5 (cholinergic receptor muscarinic 5): PMID 13130510
- SMAD5 (SMAD family member 5): PMID 30158054
- MIR137 (microRNA 137): PMID 20643829
- MECP2 (methyl-CpG binding protein 2): PMID 20711185
- CALM1 (calmodulin 1): PMID 17205118
- MIR376A: PMID 20643829
- CCKBR (cholecystokinin B receptor): PMID 9922984
- MIR500A (microRNA 500a): PMID 20643829
- PRMT6 (protein arginine methyltransferase 6): PMID 27506785
- ESR2 (estrogen receptor 2): PMID 17133264
- PDYN (prodynorphin): PMID 16184603, 17559549, 18575850, 18923396
- OPRK1 (opioid receptor kappa 1): PMID 18575850, 20232055
- FDFT1 (farnesyl-diphosphate farnesyltransferase 1): PMID 17205118
- GCC1 (GRIP and coiled-coil domain containing 1): PMID 17205118
- SNCA (synuclein alpha): PMID 18055133
- GAD1 (glutamate decarboxylase 1): PMID 22253714
- FGF2 (fibroblast growth factor 2): PMID 19014962
- SCARB1 (scavenger receptor class B member 1): PMID 17205118
- MIR130A (microRNA 130a): PMID 20643829
- SMURF1 (SMAD specific E3 ubiquitin protein ligase 1): PMID 30158054
- NPY (neuropeptide Y): PMID 19063928
- GAD2 (glutamate decarboxylase 2): PMID 22253714
- TACR3 (tachykinin receptor 3): PMID 18422838
- MIR181A1 (microRNA 181a-1): PMID 20643829
- NPS (neuropeptide S): PMID 19339610, 20974945, 21466221
- HCRTR1 (hypocretin receptor 1): PMID 16357203, 19591850, 19741128
- NGF (nerve growth factor): PMID 17715210
- MIR369 (microRNA 369): PMID 20643829
- HOMER1 (homer scaffold protein 1): PMID 16160706, 16314758
- DRD3 (dopamine receptor D3): PMID 10523822, 15100700, 17332411, 18566292, 20494958
- MIR544A (microRNA 544a): PMID 20643829
- MIR376C (microRNA 376c): PMID 20643829
- CRH (corticotropin releasing hormone): PMID 10516337, 11797056, 18596687, 19349312, 7796157
- SMARCA4 (SWI/SNF related BAF chromatin remodeling complex subunit ATPase 4): PMID 27422367
- MAPK1 (mitogen-activated protein kinase 1): PMID 16407894, 20692647
- POMC (proopiomelanocortin): PMID 11750770, 16520439, 18201294, 19279569
- MIR467B: PMID 20643829
- LRRC7 (leucine rich repeat containing 7): PMID 18438686
- GHRL (ghrelin and obestatin prepropeptide): PMID 17407494
- CALM2 (calmodulin 2): PMID 17205118
- MIR154 (microRNA 154): PMID 20643829
- HTR1A (5-hydroxytryptamine receptor 1A): PMID 11853856
- EGR1 (early growth response 1): PMID 16157275, 16738229, 18311559
- SIGMAR1 (sigma receptor chaperone 1): PMID 12736327, 16132061
- MIR384 (microRNA 384): PMID 20643829
- FOSB (FosB proto-oncogene, AP-1 transcription factor subunit): PMID 12657709, 17898221, 18539927, 19331462
- TYK2 (tyrosine kinase 2): PMID 18438686
- CREB1 (cAMP responsive element binding protein 1): PMID 11717377, 16359811, 18596687
- GABRG2 (gamma-aminobutyric acid type A receptor subunit gamma2): PMID 22253714
- MIR380 (microRNA 380): PMID 20643829
- SMAD3 (SMAD family member 3): PMID 27422367
- MIR301B (microRNA 301b): PMID 20643829
- COL21A1 (collagen type XXI alpha 1 chain): PMID 18438686
- CAMK2A (calcium/calmodulin dependent protein kinase II alpha): PMID 14725635
- MIR138-1 (microRNA 138-1): PMID 20643829
- BDNF (brain derived neurotrophic factor): PMID 14973246, 17618281, 17651427, 18311559, 19321768
- GRM5 (glutamate metabotropic receptor 5): PMID 20826661
- HTR2A (5-hydroxytryptamine receptor 2A): PMID 11259563, 16300424, 19212317
- SYT13 (synaptotagmin 13): PMID 18438686
- ARC (activity regulated cytoskeleton associated protein): PMID 18311559
- NR3C1 (nuclear receptor subfamily 3 group C member 1): PMID 12805318, 19234455
- HOMER2 (homer scaffold protein 2): PMID 15545022
- ICE2 (interactor of little elongation complex ELL subunit 2): PMID 18438686
- GPHN (gephyrin): PMID 22253714
- NPY2R (neuropeptide Y receptor Y2): PMID 18828811
- CAMK4 (calcium/calmodulin dependent protein kinase IV): PMID 19001277
- SLC6A4 (solute carrier family 6 member 4): PMID 11320258
- GRIA2 (glutamate ionotropic receptor AMPA type subunit 2): PMID 18945913
- MIR136 (microRNA 136): PMID 20643829
- KLHL5 (kelch like family member 5): PMID 18438686
- DRD1 (dopamine receptor D1): PMID 15295029, 16014726, 16541082, 20456009
- CCSER1 (coiled-coil serine rich protein 1): PMID 18438686
- LHB (luteinizing hormone subunit beta): PMID 12893845
- CAMK2B (calcium/calmodulin dependent protein kinase II beta): PMID 17205118
- FOS (Fos proto-oncogene, AP-1 transcription factor subunit): PMID 17276011, 18311559, 19533625
- ILK (integrin linked kinase): PMID 18702665, 19629758
- GABRA2 (gamma-aminobutyric acid type A receptor subunit alpha2): PMID 19833324, 20133874
- SMAD1 (SMAD family member 1): PMID 30158054
- MANEA (mannosidase endo-alpha): PMID 18438686, 19255376
- MIR324 (microRNA 324): PMID 20643829
- APOL2 (apolipoprotein L2): PMID 17205118
- RPS6KA5 (ribosomal protein S6 kinase A5): PMID 16339038
- AGO2 (argonaute RISC catalytic component 2): PMID 20643829
- MIR488 (microRNA 488): PMID 20643829
- COMT (catechol-O-methyltransferase): PMID 18704099
- PRL (prolactin): PMID 15064918
- DRD2 (dopamine receptor D2): PMID 10900248, 11751029, 11923462, 15010698, 15042275
- GABBR1 (gamma-aminobutyric acid type B receptor subunit 1): PMID 22253714
- CNR1 (cannabinoid receptor 1): PMID 16314880, 17596442, 19052543
- CRHR2 (corticotropin releasing hormone receptor 2): PMID 17437087
- OPRM1 (opioid receptor mu 1): PMID 12815747, 16893609, 18762918
- MAPK3 (mitogen-activated protein kinase 3): PMID 20692647
- DNAH8 (dynein axonemal heavy chain 8): PMID 18438686
- GPSM1 (G protein signaling modulator 1): PMID 15091342
- NTRK2 (neurotrophic receptor tyrosine kinase 2): PMID 20826313, 20947769
- RUNX2 (RUNX family transcription factor 2): PMID 30158054
- MIR186 (microRNA 186): PMID 20643829
- TENM3 (teneurin transmembrane protein 3): PMID 18438686
- HCRT (hypocretin neuropeptide precursor): PMID 16357203
- ATP9B (ATPase phospholipid transporting 9B): PMID 18438686
- CRHBP (corticotropin releasing hormone binding protein): PMID 17437087
- RHOA (ras homolog family member A): PMID 30158054

Therapeutic target genes (20):
- BCHE (butyrylcholinesterase): PMID 18292872, 18514640, 20060817, 20971807, 22935511
- BDNF (brain derived neurotrophic factor): PMID 14973246, 17618281, 17651427, 18311559, 19321768
- CARTPT (CART prepropeptide): PMID 20886038
- CES1 (carboxylesterase 1): PMID 12679808, 12773168
- CES2 (carboxylesterase 2): PMID 19710369
- DRD2 (dopamine receptor D2): PMID 10900248, 11751029, 11923462, 15010698, 15042275
- DRD3 (dopamine receptor D3): PMID 10523822, 15100700, 17332411, 18566292, 20494958
- EGR1 (early growth response 1): PMID 16157275, 16738229, 18311559
- EHMT2 (euchromatic histone lysine methyltransferase 2): PMID 20056891
- FOSB (FosB proto-oncogene, AP-1 transcription factor subunit): PMID 12657709, 17898221, 18539927, 19331462
- GDNF (glial cell derived neurotrophic factor): PMID 14622243, 15899247
- GRIA1 (glutamate ionotropic receptor AMPA type subunit 1): PMID 14684464, 15764012, 16495937, 18430032, 18486119
- HDAC4 (histone deacetylase 4): PMID 17988634
- HDAC5 (histone deacetylase 5): PMID 17988634
- HOMER1 (homer scaffold protein 1): PMID 16160706, 16314758
- HTR1B (5-hydroxytryptamine receptor 1B): PMID 17509084, 9603521
- JUND (JunD proto-oncogene, AP-1 transcription factor subunit): PMID 17898221
- SLC1A2 (solute carrier family 1 member 2): PMID 19625514
- SLC6A3 (solute carrier family 6 member 3): PMID 11320258, 11746736, 16537431, 19602552
- SRCIN1 (SRC kinase signaling inhibitor 1): PMID 27506785
